GO term: dermatan sulfate proteoglycan catabolic process
Species: Sus scrofa
Database: Gene Ontology annotations
Description: The chemical reactions and pathways resulting in the breakdown of dermatan sulfate proteoglycans, which consist of a core protein linked to a dermatan sulfate glycosaminoglycan. The dermatan sulfate chain is composed of the repeating disaccharide unit beta-(1,4)-D-hexuronic acid-beta-(1,3)-N-acetyl-D-galactosamine. The former can be a mixture of sulfated and nonsulfated D-glucuronic and L-iduronic acids and the latter can be O-sulfated.
Identifier: GO:0030209
Synonyms: chondroitin sulfate B catabolic process; chondroitin sulfate B catabolism; dermatan sulfate breakdown; dermatan sulfate catabolism; dermatan sulfate degradation; dermatan sulphate catabolic process
Parent terms: is a proteoglycan catabolic process; is a dermatan sulfate proteoglycan metabolic process
Aspect: biological process
Evidence codes: IEA electronic annotation

Genes annotated directly (2):
- HEXA (hexosaminidase subunit alpha): involved in, IEA
- IDS (iduronate 2-sulfatase): involved in, IEA
